NAC016 binding targets (part 2 of 2)
Arabidopsis thaliana, Plant Cistrome DAP-seq (O'Malley et al. 2016)

Family: NAC
Product: NAC domain containing protein 16
GEO sample: GSM1925541
Assay: DAP-seq on native, methylated leaf genomic DNA
Peaks: 15693
Target rule: peak summit from 1,000 bp upstream to 200 bp downstream of the gene start

Genes with a peak near their start, continued:
AT4G05590, AT4G07932, AT4G08267, AT4G08351, AT4G08360, AT4G08450, AT4G08555, AT4G08730, AT4G08740, AT4G08895, AT4G09040, AT4G09090, AT4G09100, AT4G09120, AT4G09130, AT4G09440, AT4G09690, AT4G09940, AT4G09950, AT4G09970, AT4G10010, AT4G10290, AT4G10370, AT4G10430, AT4G10440,
AT4G10480, AT4G10507, AT4G10680, AT4G10820, AT4G11175, AT4G11350, AT4G11400, AT4G11580, AT4G11590, AT4G11670, AT4G11680, AT4G11690, AT4G11700, AT4G11730, AT4G11770, AT4G12065, AT4G12170, AT4G12190, AT4G12545, AT4G12590, AT4G12600, AT4G12731, AT4G12735, AT4G12930, AT4G12940,
AT4G13000, AT4G13100, AT4G13220, AT4G13266, AT4G13440, AT4G13500, AT4G13505, AT4G13680, AT4G13760, AT4G13780, AT4G13820, AT4G13840, AT4G13918, AT4G14225, AT4G14251, AT4G14260, AT4G14270, AT4G14276, AT4G14380, AT4G14490, AT4G14500, AT4G14530, AT4G14615, AT4G14815, AT4G15040,
AT4G15070, AT4G15075, AT4G15150, AT4G15420, AT4G15430, AT4G15755, AT4G15953, AT4G16030, AT4G16060, AT4G16070, AT4G16095, AT4G16180, AT4G16190, AT4G16200, AT4G16230, AT4G16235, AT4G16355, AT4G16447, AT4G16450, AT4G16490, AT4G16550, AT4G16563, AT4G16680, AT4G16710, AT4G16720,
AT4G16745, AT4G16830, AT4G16915, AT4G16920, AT4G16930, AT4G17080, AT4G17140, AT4G17240, AT4G17245, AT4G17260, AT4G17560, AT4G17612, AT4G17616, AT4G17670, AT4G17700, AT4G17713, AT4G17780, AT4G17800, AT4G17900, AT4G17920, AT4G17930, AT4G17940, AT4G17990, AT4G18080, AT4G18100,
AT4G18335, AT4G18375, AT4G18450, AT4G18530, AT4G18820, AT4G18920, AT4G18950, AT4G18970, AT4G19045, AT4G19110, AT4G19112, AT4G19130, AT4G19140, AT4G19580, AT4G19645, AT4G19650, AT4G19770, AT4G19820, AT4G19830, AT4G19950, AT4G19980, AT4G20006, AT4G20210, AT4G20220, AT4G20250,
AT4G20362, AT4G20690, AT4G20700, AT4G20790, AT4G21010, AT4G21020, AT4G21065, AT4G21240, AT4G21250, AT4G21260, AT4G21300, AT4G21450, AT4G21630, AT4G21700, AT4G21705, AT4G21926, AT4G21970, AT4G22233, AT4G22285, AT4G22305, AT4G22310, AT4G22380, AT4G22460, AT4G22470, AT4G22485,
AT4G22505, AT4G22592, AT4G22758, AT4G22785, AT4G22820, AT4G22940, AT4G23330, AT4G23360, AT4G23460, AT4G23510, AT4G23540, AT4G23580, AT4G23590, AT4G23880, AT4G23882, AT4G23950, AT4G24070, AT4G24090, AT4G24170, AT4G24265, AT4G24290, AT4G24300, AT4G24310, AT4G24910, AT4G25030,
AT4G25040, AT4G25070, AT4G25090, AT4G25170, AT4G25180, AT4G25290, AT4G25580, AT4G25740, AT4G25800, AT4G25920, AT4G25930, AT4G26005, AT4G26055, AT4G26170, AT4G26180, AT4G26340, AT4G26350, AT4G26370, AT4G26375, AT4G26380, AT4G26480, AT4G26550, AT4G26582, AT4G26830, AT4G27050,
AT4G27190, AT4G27290, AT4G27390, AT4G27400, AT4G27570, AT4G27585, AT4G27660, AT4G27680, AT4G27885, AT4G27890, AT4G28005, AT4G28010, AT4G28162, AT4G28170, AT4G28200, AT4G28300, AT4G28330, AT4G28380, AT4G28397, AT4G28430, AT4G28460, AT4G28815, AT4G29030, AT4G29120, AT4G29250,
AT4G29548, AT4G29550, AT4G29560, AT4G29620, AT4G29630, AT4G29710, AT4G29905, AT4G29970, AT4G30030, AT4G30040, AT4G30050, AT4G30240, AT4G30310, AT4G30330, AT4G30640, AT4G30872, AT4G30880, AT4G30910, AT4G31040, AT4G31070, AT4G31080, AT4G31130, AT4G31136, AT4G31150, AT4G31330,
AT4G31350, AT4G31355, AT4G31398, AT4G31460, AT4G31510, AT4G31520, AT4G31530, AT4G31615, AT4G31620, AT4G31805, AT4G32060, AT4G32080, AT4G32250, AT4G32510, AT4G32785, AT4G32790, AT4G32800, AT4G32924, AT4G33070, AT4G33150, AT4G33170, AT4G33380, AT4G33467, AT4G33490, AT4G33610,
AT4G33640, AT4G33660, AT4G33666, AT4G33820, AT4G33840, AT4G33900, AT4G33920, AT4G33970, AT4G33985, AT4G34215, AT4G34330, AT4G34380, AT4G34930, AT4G35025, AT4G35030, AT4G35220, AT4G35589, AT4G35655, AT4G35670, AT4G35720, AT4G35733, AT4G35850, AT4G35980, AT4G36230, AT4G36420,
AT4G36530, AT4G36580, AT4G36640, AT4G37030, AT4G37290, AT4G37409, AT4G37710, AT4G37820, AT4G37895, AT4G37920, AT4G38060, AT4G38070, AT4G38552, AT4G38560, AT4G38690, AT4G38710, AT4G38780, AT4G38781, AT4G38790, AT4G38825, AT4G38840, AT4G38870, AT4G39230, AT4G39235, AT4G39240,
AT4G39290, AT4G39300, AT4G39320, AT4G39530, AT4G39670, AT4G39672, AT4G39680, AT4G39690, AT4G39745, AT4G39760, AT4G39780, AT4G39838, AT4G39840, AT4G39985, AT4G39986, AT4G40085, AT5G01010, AT5G01030, AT5G01070, AT5G01075, AT5G01120, AT5G01150, AT5G01320, AT5G01440, AT5G01445,
AT5G01460, AT5G01590, AT5G01610, AT5G01734, AT5G01740, AT5G01790, AT5G01800, AT5G01880, AT5G01890, AT5G02140, AT5G02170, AT5G02180, AT5G02220, AT5G02385, AT5G02420, AT5G02610, AT5G02720, AT5G02730, AT5G02940, AT5G02950, AT5G02980, AT5G03000, AT5G03030, AT5G03420, AT5G03450,
AT5G03452, AT5G03480, AT5G03490, AT5G03500, AT5G03510, AT5G03550, AT5G03580, AT5G03590, AT5G03620, AT5G03668, AT5G03810, AT5G03905, AT5G03930, AT5G03990, AT5G04000, AT5G04267, AT5G04350, AT5G04550, AT5G04910, AT5G04980, AT5G05020, AT5G05190, AT5G05230, AT5G05250, AT5G05280,
AT5G05282, AT5G05480, AT5G05510, AT5G05657, AT5G05750, AT5G05880, AT5G05900, AT5G05910, AT5G05965, AT5G06010, AT5G06165, AT5G06610, AT5G06685, AT5G06740, AT5G06750, AT5G06755, AT5G06890, AT5G06930, AT5G07080, AT5G07090, AT5G07140, AT5G07340, AT5G07380, AT5G07571, AT5G07600,
AT5G07610, AT5G07890, AT5G08050, AT5G08240, AT5G08250, AT5G08270, AT5G08391, AT5G08520, AT5G08560, AT5G08565, AT5G08650, AT5G08660, AT5G08690, AT5G09280, AT5G09290, AT5G09430, AT5G09560, AT5G09570, AT5G09770, AT5G09940, AT5G10150, AT5G10210, AT5G10340, AT5G10455, AT5G10460,
AT5G10620, AT5G10660, AT5G10730, AT5G10920, AT5G11027, AT5G11130, AT5G11350, AT5G11410, AT5G11412, AT5G11500, AT5G11560, AT5G11820, AT5G11830, AT5G11840, AT5G11930, AT5G11970, AT5G11990, AT5G12050, AT5G12100, AT5G12270, AT5G12280, AT5G12340, AT5G12980, AT5G13100, AT5G13140,
AT5G13210, AT5G13225, AT5G13340, AT5G13350, AT5G13380, AT5G13500, AT5G13520, AT5G13780, AT5G13940, AT5G14011, AT5G14080, AT5G14105, AT5G14150, AT5G14430, AT5G14460, AT5G14495, AT5G14550, AT5G14560, AT5G14580, AT5G14602, AT5G14690, AT5G14730, AT5G14910, AT5G14990, AT5G15000,
AT5G15110, AT5G15260, AT5G15390, AT5G15400, AT5G15670, AT5G15853, AT5G16090, AT5G16285, AT5G16286, AT5G16330, AT5G16410, AT5G16420, AT5G16430, AT5G16453, AT5G16730, AT5G16800, AT5G16810, AT5G16900, AT5G16930, AT5G17130, AT5G17350, AT5G17460, AT5G17470, AT5G17650, AT5G17730,
AT5G17750, AT5G17830, AT5G17930, AT5G17950, AT5G17970, AT5G18030, AT5G18037, AT5G18040, AT5G18090, AT5G18160, AT5G18220, AT5G18490, AT5G18540, AT5G18661, AT5G18800, AT5G18850, AT5G18910, AT5G18920, AT5G19440, AT5G19510, AT5G19850, AT5G19860, AT5G20030, AT5G20060, AT5G20090,
AT5G20225, AT5G20310, AT5G20440, AT5G20660, AT5G20700, AT5G20940, AT5G21080, AT5G21105, AT5G22040, AT5G22190, AT5G22200, AT5G22320, AT5G22400, AT5G22545, AT5G22620, AT5G22730, AT5G22850, AT5G22870, AT5G23027, AT5G23280, AT5G23340, AT5G23390, AT5G23470, AT5G24000, AT5G24010,
AT5G24040, AT5G24050, AT5G24070, AT5G24080, AT5G24190, AT5G24370, AT5G24390, AT5G24640, AT5G24650, AT5G24870, AT5G24879, AT5G24880, AT5G24940, AT5G24970, AT5G24980, AT5G25102, AT5G25320, AT5G25330, AT5G25340, AT5G25420, AT5G25430, AT5G25470, AT5G25475, AT5G25754, AT5G25790,
AT5G25840, AT5G25930, AT5G26050, AT5G26100, AT5G26114, AT5G26130, AT5G26180, AT5G26260, AT5G26300, AT5G26620, AT5G27140, AT5G27220, AT5G27310, AT5G27460, AT5G27470, AT5G27830, AT5G27920, AT5G27945, AT5G28000, AT5G28210, AT5G28320, AT5G28520, AT5G28931, AT5G29210, AT5G31412,
AT5G32597, AT5G33370, AT5G33399, AT5G33421, AT5G33898, AT5G35631, AT5G35640, AT5G35660, AT5G35688, AT5G35950, AT5G36190, AT5G37140, AT5G37160, AT5G37220, AT5G37290, AT5G37320, AT5G37340, AT5G37350, AT5G37478, AT5G37540, AT5G37590, AT5G37760, AT5G37910, AT5G37950, AT5G38010,
AT5G38240, AT5G38250, AT5G38270, AT5G38380, AT5G38440, AT5G38460, AT5G38490, AT5G38500, AT5G38570, AT5G38610, AT5G38670, AT5G38700, AT5G38780, AT5G38850, AT5G38905, AT5G39000, AT5G39010, AT5G39230, AT5G39390, AT5G39940, AT5G40020, AT5G40040, AT5G40070, AT5G40270, AT5G40275,
AT5G40470, AT5G40520, AT5G40530, AT5G40690, AT5G40720, AT5G40981, AT5G41110, AT5G41120, AT5G41170, AT5G41320, AT5G41401, AT5G41460, AT5G41500, AT5G41540, AT5G41590, AT5G41614, AT5G41660, AT5G41740, AT5G41765, AT5G41774, AT5G41780, AT5G41960, AT5G42053, AT5G42092, AT5G42200,
AT5G42203, AT5G42290, AT5G42410, AT5G42490, AT5G42510, AT5G42610, AT5G42850, AT5G43140, AT5G43390, AT5G43440, AT5G43450, AT5G43455, AT5G43460, AT5G43520, AT5G43550, AT5G43660, AT5G43790, AT5G43830, AT5G43960, AT5G44060, AT5G44300, AT5G44310, AT5G44390, AT5G44550, AT5G44562,
AT5G44590, AT5G44850, AT5G44950, AT5G44960, AT5G44973, AT5G44990, AT5G45113, AT5G45210, AT5G45320, AT5G45630, AT5G45990, AT5G46013, AT5G46060, AT5G46090, AT5G46105, AT5G46130, AT5G46460, AT5G46490, AT5G46530, AT5G46680, AT5G46780, AT5G46950, AT5G47030, AT5G47180, AT5G47290,
AT5G47300, AT5G47306, AT5G47440, AT5G47510, AT5G48060, AT5G48140, AT5G48205, AT5G48210, AT5G48510, AT5G48515, AT5G48680, AT5G48690, AT5G48710, AT5G48740, AT5G49138, AT5G49200, AT5G49210, AT5G49280, AT5G49350, AT5G49555, AT5G49600, AT5G49640, AT5G50020, AT5G50030, AT5G50115,
AT5G50230, AT5G50420, AT5G51110, AT5G51180, AT5G51250, AT5G51260, AT5G51340, AT5G51360, AT5G51380, AT5G51440, AT5G51470, AT5G51530, AT5G51540, AT5G51590, AT5G51680, AT5G51830, AT5G51840, AT5G52270, AT5G52330, AT5G52420, AT5G52480, AT5G52490, AT5G52550, AT5G52552, AT5G52605,
AT5G52780, AT5G52880, AT5G52882, AT5G52930, AT5G52940, AT5G53230, AT5G53240, AT5G53380, AT5G53410, AT5G53440, AT5G53490, AT5G53592, AT5G53635, AT5G53680, AT5G53700, AT5G53710, AT5G53720, AT5G53742, AT5G53810, AT5G53960, AT5G54010, AT5G54062, AT5G54100, AT5G54130, AT5G54145,
AT5G54170, AT5G54240, AT5G54320, AT5G54340, AT5G54360, AT5G54370, AT5G54375, AT5G54410, AT5G54420, AT5G54450, AT5G54540, AT5G54550, AT5G54560, AT5G54820, AT5G54930, AT5G55055, AT5G55056, AT5G55060, AT5G55150, AT5G55270, AT5G55290, AT5G55330, AT5G55410, AT5G55450, AT5G55460,
AT5G55840, AT5G55890, AT5G55893, AT5G55980, AT5G56190, AT5G56220, AT5G56350, AT5G56370, AT5G56520, AT5G56530, AT5G56560, AT5G56570, AT5G56670, AT5G56770, AT5G56820, AT5G56890, AT5G56980, AT5G57000, AT5G57070, AT5G57080, AT5G57300, AT5G57310, AT5G57345, AT5G57370, AT5G57510,
AT5G57570, AT5G57610, AT5G57700, AT5G57760, AT5G57770, AT5G57820, AT5G57887, AT5G57960, AT5G57970, AT5G58000, AT5G58150, AT5G58160, AT5G58210, AT5G58412, AT5G58450, AT5G58610, AT5G58740, AT5G58784, AT5G58787, AT5G58900, AT5G58920, AT5G59060, AT5G59070, AT5G59110, AT5G59395,
AT5G59450, AT5G59670, AT5G59740, AT5G59845, AT5G59930, AT5G60000, AT5G60010, AT5G60060, AT5G60070, AT5G60080, AT5G60285, AT5G60520, AT5G60530, AT5G60570, AT5G60750, AT5G61050, AT5G61090, AT5G61190, AT5G61240, AT5G61280, AT5G61510, AT5G61800, AT5G61910, AT5G61950, AT5G62065,
AT5G62300, AT5G62580, AT5G62780, AT5G62840, AT5G62860, AT5G62865, AT5G62970, AT5G63085, AT5G63225, AT5G63380, AT5G63630, AT5G63690, AT5G63820, AT5G63900, AT5G64110, AT5G64190, AT5G64230, AT5G64450, AT5G64460, AT5G64500, AT5G64710, AT5G64780, AT5G64830, AT5G65030, AT5G65120,
AT5G65130, AT5G65205, AT5G65207, AT5G65240, AT5G65274, AT5G65305, AT5G65440, AT5G65660, AT5G65900, AT5G66052, AT5G66053, AT5G66070, AT5G66150, AT5G66390, AT5G66430, AT5G66480, AT5G66580, AT5G66660, AT5G66890, AT5G66900, AT5G67040, AT5G67200, AT5G67340, AT5G67385, AT5G67410,
AT5G67540, AT5G67640, AT5MAT, ATA1, ATA27, ATAF2, AtATG18a, ATB' BETA, AtCaN2, ATCHX5, ATCSLA15, ATG13, ATG2, ATG8E, ATGSTF13, ATHB-15, AtIPCS2, AtIPCS3, ATL1F, ATL4H, ATL6, ATL63, ATL8, ATLIG4, ATMPK8,
ATNTH1, ATOEP16-4, AtPOT1b, ATPXG2, ATRER1A, ATRER1C1, AtRZ-1c, ATS1, AtS40-3, ATTPPA, AtVEX1, AUG3, AXS2, BAC2, BAG2, BAG7, BAM2, BAP2, BASL, BAT1, BBC1, BBX10, BBX16, BBX9, BCAT-1,
BCAT-2, BCS1, BEH4, BG1, BG3, BGAL17, BGAL9, BGL2, BGLU11, BGLU17, BGLU19, BGLU24, BGLU32, BGLU33, BGLU43, BGLU46, BGLU5, BHLH100, BHLH101, bHLH39, BIGYIN, BIK1, BIM2, BIM3, BIN4,
BIP3, BIR6, BLH1, BLH11, BLH3, BLH5, BLOS2, BON2, BOR5, BPC6, BPS3, BRG2, BRH1, BRX, BRX-LIKE3, BRXL1, BSK6, BTI3, BTS, BUB3.1, BUB3.2, bZIP, BZIP24, bZIP42, bZIP43,
BZIP49, bZIP52, BZIP60, bZIP68, bZIP75, c-NAD-MDH1, c-NAD-MDH2, C2, CA2, CAF2, CALS5, CAM3, CAMS1, CAO, CAP1, CASP5, CAT9, CAX1, CAX4, CAX6, CAX7, CB5-C, CBL1, CBL3, CBL5,
CBL7, CCD7, CCL, CDC20.5, CDC25, CDC6, CDG1, CDKC;1, CDL1, CDPK1, CEG, CEL5, CEN2, CER7, CERK1, CFM2, CFM3A, CHI, ChiC, CHLM, chr31, CHR34, CHX2, CHX20, CHX25,
CHX3, CHX6A, CID12, CID3, CID5, CIP7, CIPK13, CIPK17, CIPK19, CKB3, ckl12, ckl8, CKS, CLE10, CLE13, CLE25, CLE9, CLL1, CLPB4, CLPR1, CLPR4, CML11, CML30, CMPG2, CNGC10,
CNGC15, CNGC16, CNGC9, CNI1, CNX1, CO, COBL10, COBL11, COL3, COX15, CP12-3, CPK14, CPK15, CPK17, CPK18, CPK20, CPK22, CPK25, CPK29, CPK31, CPK34, CPK5, CPT, cPT5, cPT9,
CRD1, CRF3, CRF5, CRF6, CRF7, CRF8, CRK1, CRK12, CRK13, CRK16, CRK23, CRK26, CRK27, CRK30, CRK31, CRK36, CRK5, CRK7, CRK8, CRL, CRL1, CRL2, CRR2, CRR21, CRR28,
CRR41, CRS1, CRU2, CRU3, CSLA07, CSLB01, CSLB02, CSLB03, CSLG1, CSP41A, CSY5, CUL1, CUL3, CXIP4, CYC1BAT, CYCA3;3, CYCD3;2, CYCD3;3, CYCD7;1, CYP704A1, CYP704B1, CYP705A28, CYP706A3, CYP710A1, CYP718,
CYP71A25, CYP71B25, CYP71B3, CYP71B38, CYP71B9, CYP72C1, CYP76C2, CYP76C4, CYP81D3, CYP81D8, CYP86C1, CYP86C2, CYP86C3, CYP86C4, CYP89A2, CYP89A3, CYP89A7, CYP94B1, CYP94B3, CYP94D1, CYP96A1, CYP96A14P, CYP96A2, CYP96A5, CYP97A3,
CYP97B3, CYP98A3, CYSA, CYTC-1, DAL1, DAN1, DAR5, DAU1, DAZ1, DAZ2, DBE1, DBR1, DCAF1, DCF, DCL1, DEG3, DEG4, DEG9, DES-1-LIKE, DET2, DG1, DGK1, DGK2, DGS1, DHAR3,
DI21, DIC3, DIN10, DIN9, DJ1A, DL1D, DLAH, DMP7, DMR6, DOG1, DOGT1, DOR, DOT3, DOX1, DPD1, DPE1, DPE2, DREB19, DREB2A, DRH1, DRP3A, DRP4A, DRT111, DRT112, DTX1,
DWA2, DYT1, DYW1, E13L3, EBS3, ECA2, ECA3, ECT8, EDA1, EDA12, EDA14, EDA24, EDA30, EDA36, EDA8, EDD1, EDL3, EHD2, EIF2 ALPHA, EIF4B2, eIF6A, EIR1, ELC-Like, ELF4, ELF4-L3,
ELF9, EM1, EMB1030, EMB1270, emb1381, emb1417, EMB175, EMB1865, EMB2217, EMB2271, EMB2423, emb2731, emb2742, EMB2758, EMB3006, EMB3012, EMB3103, EMB975, EMF1, ENA, ENDO3, ENODL20, ENODL7, ENODL9, EP1,
EPR1, ERA1, ERD14, ERD7, ERF1-2, ERF12, ERF71, ERF73, ERL1, ERL2, ERO1, ESL1, ESP, ESP4, EXL5, EXO70G2, EXO70H3, EXO70H4, EXPA10, EXPA12, EXPA16, EXPB2, EYE, FAB1B, FAC1,
FAD3, FAD5, FAF1, FAP1, FAP3, FAR8, FBA6, FBA8, FBH3, FBH4, FDH, FDM3, FER1, FER2, Fes1A, FH19, FH3, FH6, FHY1, FIP2, FIS2, FKBP13, FLA10, FLA11, FLA12,
FLA17, FLA2, FLA21, FLA6, FLK, FLS2, FLS5, FPS2, FRO8, FRS5, FSD3, FT1, FTSH12, ftsh4, FTSH6, FUM2, FUT10, FZR3, G18F, G3Pp2, G3Pp3, GA2OX2, GA2OX8, GAD5, GAE2,
GAE3, GAPC1, GAPC2, GATA1, GATA19, GATA23, GATB, GAUT2, GC2, GCD1, GCL2, GDC1, GDI1, GDPD2, GEK1, GER1, GEX1, GFAT, GGPS2, GGPS6, GH9B18, GH9B5, GH9C1, GIP2, GLN1;4,
GLP10, GLP4, GLP6, GLP9, GLTP1, GLX2-4, GLYI8, GMI1, GNA1, GNL2, GolS1, GolS10, GolS4, GOX1, GPAT1, GPAT2, GPAT5, GPX2, GPX3, GR-RBP5, GRF7, GRF8, GRP16, GRP19, GRP2B,
GRP9, GSL09, GSNAP, GSTF12, GSTF4, GSTU1, GSTU14, GSTU2, GSTU22, GSTU23, GSTU24, GSTU25, GSTU7, GSTU9, GSTZ2, GT13, GTE2, GTG1, GulLO7, GUN5, GXM3, HA8, HAC12, HAC2, HAI1,
HAI2, HAT22, HB-1, HB-12, HB-7, HB1, HB2, HBT, HCC2, HCEF1, HCF136, HDA18, HDA2, HDG4, HDG7, HDH, HEMA2, HEMA3, HEMB1, hemf2, HGO, HIK, HINT 2, HIPP22, HIPP25,
HIR1, HIR2, HIS1-3, HKT1, HL, HMA2, HO4, HR2, HR3, HRGP1, HRS1, HSBP, HSF A4A, HSFA2, HSP17.4, HSP23.6-MITO, HSP60, HSP60-2, HSP70, Hsp70-2, HSP70T-2, HT1, HTA10, HUA2, HVA22B,
HVA22C, HXK2, HYL1, IAA10, IAA18, IAA33, IAA5, IBR3, ICK1, IDA, IDL1, IGMT1, IGMT4, ILL5, ILR2, IMD3, IMPA-1, IMPA-9, INDH, INP1, iPGAM1, iPGAM2, IPMI1, IPT2, IQD10,
IQD30, Iqd4, IRE, IRX14, IRX3, IRX9, ISA1, ITPK1, IWS1, J20, JAC1, JAL31, JAZ7, JP630, JRG21, KCO1, KEA1, KEG, KEU, KICP-02, KLCR1, KT1, KT5, LAC12, LAC16,
LAC17, LAC5, LAC7, LAC8, LAP3, LAS, LBD18, LBD19, LBD31, LBD41, LCAT3, LCR2, LCR32, LCR38, LCR60, LCR68, LCR76, LCR81, LDA, LDL1, LEA, LEA3, LEA4-5, LEA7, LETM1,
LETM2, LGT5, LGT8, LGT9, LHB1B1, LIN2, LIP1, LOG5, LON3, LOS2, LOX5, LOX6, LPD1, LPLAT2, LpxD1, LrgB, LRP1, LRX1, LSF1, LSH5, LSM2, LSMT-L, LTL1, LTO1, LTP12,
LUL2, LURP1, LYC, LYK2, LZF1, MAF3, MAKR3, MAMI, MAN5, MAN6, MAN7, MAP1B, MAP1D, MAP2B, MAP65-2, MAP65-9, MAPKKK6, MBD11, MBD4, MBF1A, MBP2, MC5, MC6, MCC1, MCCB,
MEB1, MED19A, MEE18, MEE44, MEE48, MEE69, MEF14, MEF18, MEF22, MEF29, MEF3, MES15, MES9, MGD1, MGE1, MGL, MGP3, MGP4, MIF3, MIOX2, MIPS1, MIPS2, MIR156h, MIR164a, MIR169f,
MIR169h, MIR172b, MIR172d, MIR398c, MIR399c, MIR416, MIR780, MIR822, MIR842, MIR844, MIR845a, MIR846, MIR847, MIR853, MIR861, MIRO2, MKK10, MKK8, ML3, ML4, MLH1, MLO14, MLP-300B, MLP168, MLP28,
MLP328, MO1, MOB1-like, MOL1, MOP10, MPK19, MPK20, MPK9, MRL7-L, MRN1, MSP2, MSRA5, mtHsc70-1, MTM1, MTM2, MUB6, MUM2, MYB11, MYB119, MYB120, MYB121, MYB16, MYB31, MYB36, MYB41,
MYB45, MYB46, MYB49, MYB59, MYB64, MYB73, MYB76, MYB77, MYB86, MYB87, MYC2, NAC006, NAC010, NAC017, NAC023, NAC024, NAC044, NAC045, NAC049, NAC052, NAC053, NAC057, NAC062, NAC077, NAC088,
NAC089, NAC090, NAC094, NAC095, NAC13, NAC2, NACA5, NADK2, NADP-ME3, NAKR1, NAMT1, NAP1;4, NAP7, NAPRT1, NAR1, NAT7, NCED4, NCED9, NDA1, NDB2, NDB3, NDB4, NDP1, Nek7, NET3C,
NET4B, NF-YA10, NF-YA3, NF-YA6, NF-YA7, NF-YA9, NF-YB2, NF-YB3, NFS1, NFU5, NFXL1, NHL25, NIK1, NMT1, NodGS, NOV, NPC4, NPY3, NRPE5, NRT2:1, NSH3, NTH2, NTL, NTMC2T5.1, NTMC2T6.1,
NTMC2T6.2, NTRB, NUC-L2, NUDT24, NUDT5, NUDT8, NUDX25, OASC, OCT1, OCT5, OEP6, OFP11, OFP17, OFP3, OFP4, OFP6, OFP8, OMR1, OPT3, OPT5, ORA47, ORC1B, ORG1, ORP3B, OSH1,
OSM34, OTP80, OTP86, OVA4, OVA5, OWL1, p24beta2, P5CS1, PA200, PAB1, PAB4, PAC, PAH1, PAH2, PAL4, PANC, PAP1, PAP14, PAP28, PAP6, PAP85, PAR2, PARC6, PARP1, PAS2,
PBD1, PBF1, PBL1, PCAP1, PCB2, PCS2, PD1, PDAT, PDC3, pde191, pde194, PDE247, PDF1.2, PDF1.2b, PDH-E1 BETA, PDK1, PDLP4, PDLP7, PDLP8, PDS1, PDX1.2, PER64, PERK11, PERK12, PERK14,
PERK4, PERK5, PERK7, PEX13, PEX22, PFD1, PFK7, PFS2, PGA4, PGAZAT, PGK, PGL34, PGM3, PGSIP1, PHB1, PHB4, PHB5, PHB6, PHB7, PHE1, PHO1;H1, PHOT1, Phox1, PHT1;3, PHT1;5,
PHYB, PI4K GAMMA 1, PI4K GAMMA 4, PIF7, PIL2, PIMT2, PIP5K6, PIPK11, PIRL1, PIRL3, PK3, PKS1, PKS2, PKT4, PLC1, PLDALPHA1, PLDALPHA3, PLIM2b, PLL5, PLP4, PLP5, PLSP1, PMH1, PMP22, PMS1,
PMT1, PMT2, PMZ, PNP-A, PnsL1, POLGAMMA1, PP2-A2, PP2-B5, PP2C5, PP2CA, PPa3, PPa5, PPAN, PPC3, PPD1, PPD5, PPR336, PQL3, PRA1.A3, PRA1.B4, PRA7, PRD3, PREP1, PREP2, PRK4,
PRK5, PRMT10, PRMT1A, PRMT6, PRP39, PRXCB, PRXIIF, PSAH2, PSAK, PSD1, PSF2, PTAC15, PTAC16, PTAC3, PTAC9, PTEN1, PTL, PTR5, PUB15, PUB18, PUB54, PUM19, PUM21, PUM22, PUM23,
PUM4, PUP10, PUP16, PUP6, PUR7, PUT1, PXY, PYD1, PYL3, PYL7, PYRD, QUA1, QWRF4, QWRF6, QWRF7, RAB28, RABA1d, RABA1g, RABA4B, RABB1a, RABC2A, RABE1e, RABH1e, RAC2, RACK1C_AT,
RAD23A, RAD23C, RAD52-2, RAD9, RALFL12, RALFL19, RALFL20, RALFL32, RBL, RBL14, RBL2, RBL4, RBL6, RBOHB, RBP47B, RCA, RCD1, RD21A, REM22, REN1, REV3, REV7, RFC1, RGF9, RGLG2,
RGLG4, RGP1, RGP3, RGXT2, RHA2B, RHL41, RHM3, RHS14, RHS18, RHS6, RIC5, RK3, RKD2, RKD4, RKD5, RL3, RL5, RLM1, RLM3, RLP20, RLP21, RLP24, RLP30, RLP36, RLP38,
RLP47, RLP48, RLP50, RLP55, RLP7, RMR1, RNEE/G, RNR2A, ROC4, ROP1, ROPGEF10, ROPGEF13, ROPGEF14, ROPGEF7, ROPGEF8, ROPGEF9, RP2, RPB5E, RPD1, RPE, RPK2, RPL12-B, RPL23AB, RPL24A, RPP27,
RPS14, RPS17, RPT5B, RR10, RR17, RR19, RR20, RRP4, RRP41, RS2Z32, RSH4, RTFL10, RTFL3, RTFL5, RTFL9, RTH, RTM2, RTM3, RTNLB13, RUG3, RUS5, RUXF, RVE1, RWA1, RWA4,
RXF12, SAC52, SAG101, SAG29, SAL2, SAMBA, SAMDC, SARA1A, SAUR15, SAUR20, SAUR26, SAUR27, SAUR28, SAUR29, SBP2, SBT3.5, SCE1, SCL13, SCL14, SCL21, scpl23, scpl28, SCPL43, scpl6, SCRL23,
SCRL6, SD3, SDG35, SDH1-2, SDH2-1, SDH2-3, SDN2, SDP6, SDR4, SEC, SEC15A, SEC1B, SEF, SERAT2;1, SETH1, SFH12, SHB1, SHH1, SHOT1, SHT, SHV2, SIB1, SIB2, SIM, SIP1,
SIP4, SIR, SIS3, SK10, SK13, SK21, SK42, SK5, SK6, SK9, SKIP4, SKIP5, SKOR, sks10, sks13, sks3, sks8, sks9, SLAH1, SLAH2, SLK2, smB, SmD3, SMO2-1, SMP1,
SMT1, SMU2, SNF7.1, SNI1, SNRK2.9, SOT12, SPA4, SPDS2, SPL4, SPL5, SPL7, SPP1, SPP2, SPPA, SPPL5, SPS3F, SPT, SPT1, SQE2, SQS2, SRC2, SRD2, SRF3, SRF4, SRF5,
SRF6, SRO2, SRO3, SRO4, SRO5, SRP2, SRP3, SS3, SSL1, ST4C, STE14A, STH, STN1, STP11, STP6, STY17, SUC1, SUC6, SUC7, SUC8, SUC9, SUE4, SUMM2, SUMO1, SUN1,
SUS1, SVL4, SWI1, SYD, SYP112, SYP131, SYP42, SYP52, TAF4, TAO1, TAPX, TBL11, TBL13, TBL19, TBL3, TBL34, TBL43, TBP1, TCH2, TCP20, TCP24, TET12, TET13, TET14, TET2,
TFL2, TH1, THA2, THAS1, THH1, THI1, Tic20-IV, TIFY10B, TIFY8, TIL, TIM, TIM17-1, TIM44-1, TIM44-2, TIM50, TIM9, TMAC2, TMK1, TOC33, TOC64-V, Toc90, TOM22-I, TOM22-V, TOM5, TOZ,
TPI, TPK4, TPPG, TPPI, TPR12, TPR13, TPS02, TPS04, TPS7, TPX1, TPX2, TRFL4, TRFL8, TRM30, TRM6, TRP1, TRXF2, TSD2, TSF, TSM1, TSO1, TSO2, TTG1, TTL4, TUA5,
TUB3, TUB8, TY1, U1A, U49.1, U6-29, UBC29, UBC30, UBC32, UBP11, UBP14, UBP1B, UBP25, UBP6, UBQ1, UBQ10, UBQ11, UBQ12, UF3GT, UGD2, UGE3, UGLYAH, UGT71B1, UGT71C4, UGT72B3,
UGT73B4, UGT73C1, UGT73C6, UGT73D1, UGT74B1, UGT74E2, UGT75B1, UGT76C1, UGT76C2, UGT76E1, UGT84A1, UGT85A1, UGT85A3, UGT85A7, UKL5, UMAMIT20, UMAMIT43-psi, UMAMIT46, UNE14, UNE17, UPF3, UPI, UPS1, URH2, UTR2,
VAL3, VAMP727, VAT1, VCL1, VDAC1, VDAC3, VDD, VEL1, VPS9B, VRN5, WAK2, WAK5, WDL1, WHY1, WIH3, WOX10, WRKY20, WRKY25, WRKY47, WRKY50, WRKY51, WRKY67, WRKY75, WRKY8, WRNEXO,
WRR4, WVD2, XBAT34, XERO1, XGD1, XIE, XIJ, XLG2, XLG3, XRCC3, XT1, XTH13, XTH14, XTH16, XTH17, XTH18, XTH19, XTH26, XTH3, XTH32, XTR6, XYLT, YKT61, YLS7, YSL2,
YSL4, YUC4, YUC7, YUC8, ZAR1, ZAT7, ZCF37, ZF2, ZF3, ZFN3, ZIP4, ZR3, ZW9, ZYP1a
